Organism: Homo sapiens
Source: DSigDB
Evidence: ChEMBL activity

Targets (1):
- IDO1 (indoleamine 2,3-dioxygenase 1)

Compound: 4-Phenyl-1H-1,2,3-triazole
